Organism: Caenorhabditis elegans
Source: WormEnrichr library GO Molecular Function AutoRIF
Set type: genes linked to the term through PubMed papers that mention both

Genes (72):
daf-11, che-3, exp-2, cav-1, ipp-5, elo-2, gpa-7, unc-77, gpa-3, ccpp-1, slo-1, mec-4, trpa-1, kin-1, erl-1, unc-36, goa-1, gon-2, tax-2, unc-2, unc-64, daf-2, acd-1, let-23, nsy-4,
lag-2, gcy-8, unc-43, nsy-1, calf-1, osm-9, alfa-1, daf-16, orai-1, sax-1, lin-12, rab-3, grk-2, deg-1, egl-8, kgb-1, tax-6, egl-19, cav-2, cyn-1, unc-55, mps-4, vab-9, gtl-1, unc-49,
itr-1, slo-2, ins-18, hal-3, drp-1, gcy-18, mod-5, mec-10, unc-8, F46C5.9, odr-3, tax-4, stim-1, dop-3, apx-1, cil-7, unc-68, gcy-23, unc-79, str-2, islo-1, nca-2

Gene set: calcium channel activity (GO:0005262)
